EPICATECHIN
Homo sapiens, DGIdb

Targets (13):
- TAS2R39 (taste 2 receptor member 39): agonist; GuideToPharmacology
- KDM4E (lysine demethylase 4E): DTC
- EHMT2 (euchromatic histone lysine methyltransferase 2): DTC
- NOS3 (nitric oxide synthase 3): DTC
- GAA (alpha glucosidase): DTC
- POLI (DNA polymerase iota): DTC
- ALPG (alkaline phosphatase, germ cell): DTC
- POLK (DNA polymerase kappa): DTC
- RACGAP1 (Rac GTPase activating protein 1): DTC
- ALB (albumin): DTC
- F2 (coagulation factor II, thrombin): DTC
- PPP1CB (protein phosphatase 1 catalytic subunit beta): TTD
- ALPL (alkaline phosphatase, biomineralization associated): DTC
